Organism: Xenopus laevis
Source: Gene Ontology annotations
Aspect: molecular function
Evidence codes: IEA electronic annotation

Genes annotated directly (1):
- plpp1.L (phospholipid phosphatase 1 L homeolog): enables, IEA

GO term: lysophosphatidic acid phosphatase activity
Catalysis of the reaction: lysophosphatidic acid + H2O = phosphate + monoacylglycerol.
Identifier: GO:0052642
Synonyms: 1-acyl-sn-glycerol 3-phosphatase activity; 2-lysophosphatidate phosphatase activity; LPA phosphatase activity; lysophosphatidate phosphatase activity
Parent terms: is a phosphatase activity
